# DEXTROAMPHETAMINE SULFATE

Organism: Homo sapiens
Source: Harmonizome dataset DGIdb Drug Targets 2026
Set type: drug
Association: protein-drug associations by data aggregation and curation
Measurement: association by data aggregation

Genes (14):
- CDH13 (cadherin 13)
- CARTPT (CART prepropeptide)
- CA5A (carbonic anhydrase 5A)
- TAAR1 (trace amine associated receptor 1)
- SLC6A3 (solute carrier family 6 member 3)
- SLC18A2 (solute carrier family 18 member A2)
- CA7 (carbonic anhydrase 7)
- SLC6A2 (solute carrier family 6 member 2)
- DRD1 (dopamine receptor D1)
- OPRM1 (opioid receptor mu 1)
- DRD2 (dopamine receptor D2)
- ADRA2A (adrenoceptor alpha 2A)
- ADRA1A (adrenoceptor alpha 1A)
- CYP2D6 (cytochrome P450 family 2 subfamily D member 6 (gene/pseudogene))

Link: https://dgidb.org/results?searchType=drug&searchTerms=DEXTROAMPHETAMINE SULFATE
